Relations of Homo sapiens TFDP1 in curated interaction databases, through Pathway Commons

TFDP1 interacts with ABCD3 (IntAct/BioGRID) [PMID 27705803]; AKAP8 (IntAct/BioGRID) [PMID 27705803]; ANAPC5 (BioGRID) [PMID 25368385]; APOD (IntAct/BioGRID) [PMID 27705803]; ARF3 (IntAct/BioGRID) [PMID 27705803]; ATP2A2 (IntAct/BioGRID) [PMID 27705803]; ATP5MK (IntAct/BioGRID) [PMID 27705803]; AXIN1 (IntAct) [PMID 22773187]; BRD3 (BioGRID) [PMID 30554943]; CAND1 (IntAct/BioGRID) [PMID 27705803]; CBX1 (IntAct/BioGRID) [PMID 26496610, 27705803]; CBX3 (IntAct/DIP/BioGRID/HPRD) [PMID 12004135, 17468742, 24981860, 27705803]; CCNA2 (BioGRID) [PMID 33961781]; CCT5 (IntAct/BioGRID) [PMID 27705803]; CCT8 (IntAct/BioGRID) [PMID 27705803]; CDC20 (BioGRID) [PMID 25368385]; CDC27 (BioGRID) [PMID 25368385]; CDK1 (BioGRID) [PMID 9199321]; CDK2 (IntAct/BioGRID/HPRD) [PMID 9199321, 10082561, 25852190, 33961781]; CDK3 (BioGRID/HPRD) [PMID 8846921]; CDK6 (IntAct/BioGRID) [PMID 22094256]; CDKN1A (BioGRID) [PMID 33961781]; CDKN2A (BioGRID) [PMID 16135794]; CDT1 (IntAct/BioGRID) [PMID 26496610]; CEBPA (HPRD) [PMID 10082561].
TFDP1 interacts with CFH (BioGRID) [PMID 34943047]; CIC (BioGRID) [PMID 29844126]; CLEC16A (BioGRID) [PMID 36538041]; COMMD1 (IntAct/BioGRID) [PMID 27705803, 28514442, 33961781]; COMMD4 (IntAct/BioGRID) [PMID 26186194, 27705803, 28514442, 33961781]; COMMD5 (BioGRID) [PMID 33961781]; COMMD6 (IntAct/BioGRID) [PMID 27705803, 28514442, 33961781]; COMMD8 (IntAct/BioGRID) [PMID 27705803, 28514442, 33961781]; CREBBP (BioGRID) [PMID 8932363, 25368385]; CRYAA (BioGRID) [PMID 24453475]; DNAJA2 (BioGRID) [PMID 33957083]; DNAJB1 (BioGRID) [PMID 33957083]; DNAJB13 (BioGRID) [PMID 33957083]; DVL1 (IntAct) [PMID 22773187]; DVL2 (IntAct) [PMID 22773187]; E2F1 (BIND/IntAct/DIP/BioGRID/HPRD) [PMID 7739537, 7892279, 8405995, 8657117, 8816798, 8832394 and 19 more]; E2F2 (IntAct/DIP/BioGRID/HPRD) [PMID 7739537, 8657117, 8832394, 20211142, 24981860, 27705803 and 1 more]; E2F3 (IntAct/DIP/BioGRID/HPRD) [PMID 7739537, 8657117, 8832394, 24981860, 27705803, 31130363]; E2F4 (BIND/IntAct/DIP/BioGRID/HPRD) [PMID 7892279, 7958924, 7958925, 8657117, 9199321, 9343408 and 7 more]; E2F5 (BIND/IntAct/DIP/BioGRID/HPRD) [PMID 7760804, 7892279, 9464260, 12150994, 24981860, 27705803]; E2F6 (IntAct/DIP/BioGRID/HPRD) [PMID 9501179, 9704927, 12004135, 15536069, 16189514, 17468742 and 9 more]; EHMT1 (HPRD) [PMID 12004135]; EHMT2 (DIP) [PMID 17468742]; ELAVL1 (BioGRID) [PMID 19322201]; EPC1 (HPRD) [PMID 15536069].
TFDP1 interacts with ERLIN2 (IntAct/BioGRID) [PMID 27705803]; GGA1 (IntAct/BioGRID) [PMID 28514442, 33961781]; GLUD1 (IntAct/BioGRID) [PMID 27705803]; GMNN (IntAct/BioGRID) [PMID 27705803, 28514442, 33961781]; GRHPR (IntAct/BioGRID) [PMID 24981860]; H3-3A (BioGRID) [PMID 36089195]; H3-3B (BioGRID) [PMID 36089195]; HDAC1 (IntAct/DIP/BioGRID) [PMID 17468742, 27705803, 28514442, 33961781]; HDAC2 (IntAct/DIP/BioGRID) [PMID 17468742, 27705803]; HSD17B14 (BioGRID) [PMID 33961781]; HSPA8 (BioGRID) [PMID 33961781, 35271311]; KDM5C (IntAct/DIP) [PMID 17468742]; KLF12 (IntAct/BioGRID) [PMID 35140242]; KLF16 (IntAct/BioGRID) [PMID 35140242]; KLF8 (IntAct/BioGRID) [PMID 35140242]; L3MBTL1 (DIP) [PMID 17468742]; L3MBTL2 (IntAct/BioGRID) [PMID 24981860, 27705803, 28514442, 33961781]; LIN37 (IntAct/BioGRID) [PMID 17531812, 33961781]; LIN54 (IntAct/BioGRID) [PMID 17531812]; LIN9 (IntAct/BioGRID) [PMID 17531812, 33961781]; MAGEA9 (BioGRID) [PMID 33961781]; MAGEA9B (BioGRID) [PMID 33961781]; MAX (IntAct/DIP/BioGRID/HPRD) [PMID 12004135, 17468742, 24981860, 25609649, 27705803, 29028833 and 1 more]; MCIDAS (IntAct/BioGRID) [PMID 27705803]; MGA (IntAct/DIP/BioGRID) [PMID 17468742, 24981860, 27705803].
TFDP1 interacts with MIB1 (BioGRID) [PMID 31462741]; MIER2 (IntAct/BioGRID) [PMID 26186194, 28514442, 33961781]; MXD1 (BioGRID) [PMID 29028833]; MYC (IntAct/BioGRID) [PMID 30415952, 35140242]; NCOR1 (DIP) [PMID 17468742]; NFIC (IntAct/BioGRID) [PMID 35140242]; NFIX (IntAct/BioGRID) [PMID 35140242]; NLK (IntAct) [PMID 22773187]; NPDC1 (BioGRID/HPRD) [PMID 11042687]; NTPCR (IntAct/BioGRID) [PMID 27705803]; NUP43 (BioGRID) [PMID 37689310]; OGT (BioGRID) [PMID 32994395]; PAX6 (IntAct/BioGRID) [PMID 35140242]; PCBP1 (IntAct/BioGRID) [PMID 27705803]; PCGF6 (IntAct/BioGRID) [PMID 22325352, 24981860, 27705803, 28514442, 33961781]; POLR1E (BioGRID) [PMID 34079125]; PRNP (BioGRID) [PMID 36543142]; PRPF31 (BioGRID) [PMID 22939629]; PTPN14 (IntAct) [PMID 22810586]; RB1 (IntAct/DIP/BioGRID) [PMID 7739537, 16360038, 17187060, 24981860, 27705803, 34591612]; RBBP4 (BioGRID) [PMID 33961781]; RBL1 (IntAct/DIP/BioGRID/HPRD) [PMID 7739537, 7958925, 10082561, 12150994, 16360038]; RBL2 (IntAct/BioGRID/HPRD) [PMID 7760804, 8657117, 17531812]; RCN2 (IntAct/BioGRID) [PMID 27705803]; REST (DIP) [PMID 17468742].
TFDP1 interacts with RING1 (IntAct/DIP/BioGRID/HPRD) [PMID 12004135, 17468742, 24981860, 27705803]; RNF2 (IntAct/DIP/BioGRID) [PMID 17468742, 22325352, 27705803]; RPL35A (IntAct/BioGRID) [PMID 27705803]; RYBP (IntAct/BioGRID) [PMID 22325352, 26186194, 27705803, 28514442, 33961781]; SERTAD2 (HPRD) [PMID 11331592]; SIAH1 (BioGRID) [PMID 21988832]; SLC25A10 (IntAct/BioGRID) [PMID 27705803]; SMAD3 (HPRD) [PMID 12150994]; SMAD4 (HPRD) [PMID 12150994]; SND1 (IntAct/BioGRID) [PMID 24981860]; SNRNP40 (BioGRID) [PMID 37689310]; SOCS3 (BioGRID) [PMID 18687693]; TEAD1 (IntAct/BioGRID) [PMID 35140242]; TFDP2 (BioGRID) [PMID 24981860]; TIPARP (BioGRID) [PMID 35439318]; TNFRSF1B (BioGRID) [PMID 33961781]; TNIP2 (BioGRID) [PMID 27609421]; TP53 (BioGRID/HPRD) [PMID 8557038, 8816502]; TP53BP1 (BioGRID) [PMID 8896460]; TRIM24 (BioGRID) [PMID 31753913]; TRIM28 (IntAct/BioGRID) [PMID 27705803]; TRIM36 (HPRD) [PMID 16360038]; TUBA1C (IntAct/BioGRID) [PMID 27705803]; WDR5 (IntAct/BioGRID) [PMID 24981860, 27705803]; YAF2 (IntAct/BioGRID) [PMID 22325352, 27705803, 28514442, 33961781].
TFDP1 interacts with YY1 (IntAct/BioGRID) [PMID 35140242]; ZMYM2 (BioGRID) [PMID 32891193]; ZRANB2 (IntAct/BioGRID) [PMID 27705803].
TFDP1 is in a complex with CCNA1 (CORUM) [PMID 7969176]; CDK2 (CORUM) [PMID 7969176]; E2F1 (IntAct/CORUM) [PMID 7969176, 11884602, 14681455]; E2F2 (IntAct) [PMID 14681455, 33952804]; E2F3 (IntAct) [PMID 14681455]; E2F4 (IntAct/CORUM) [PMID 12150994, 14681455, 23842645, 27753528, 35082292]; E2F5 (IntAct/CORUM) [PMID 7760804, 12150994, 14681455, 23842645, 35082292]; E2F6 (IntAct/CORUM) [PMID 9704927, 12004135, 14681455, 23954429]; EHMT1 (CORUM) [PMID 12004135]; EHMT2 (CORUM) [PMID 12004135]; GABPB2 (CORUM) [PMID 11884602]; GJB3 (CORUM) [PMID 12004135]; L3MBTL2 (CORUM) [PMID 12004135]; LIN37 (IntAct) [PMID 14681455, 23842645, 35082292]; LIN52 (IntAct) [PMID 14681455, 23842645, 35082292]; LIN54 (IntAct) [PMID 14681455, 23842645, 35082292]; LIN9 (IntAct) [PMID 14681455, 23842645, 35082292]; MAX (CORUM) [PMID 12004135]; MGA (CORUM) [PMID 12004135]; PCGF6 (CORUM) [PMID 12004135]; RB1 (IntAct) [PMID 14681455, 33952804]; RBBP4 (IntAct) [PMID 14681455, 23842645, 35082292]; RBL1 (IntAct/CORUM) [PMID 12150994, 14681455, 23842645, 35082292]; RBL2 (IntAct/CORUM) [PMID 7760804, 14681455, 23842645, 35082292]; RING1 (CORUM) [PMID 12004135].
TFDP1 is in a complex with RNF2 (CORUM) [PMID 12004135]; SMAD3 (CORUM) [PMID 12150994]; SMAD4 (CORUM) [PMID 12150994]; TFDP2 (IntAct) [PMID 14681455, 23842645, 35082292]; YAF2 (CORUM) [PMID 12004135].